Organism: Homo sapiens
Source: ChIP-Atlas target genes
Method: ChIP-seq peaks within 1 kb of the transcription start site, averaged over public experiments; at most 1,000 genes are listed

Genes ranked by mean peak score (1000):
H3-3B, SRSF7, HSPA1B, HNRNPA2B1, CBX3, SRSF2, MFSD11, UBC, PABPC1, HNRNPAB, RPLP0, HNRNPH1, JPT1, TRA2B, NXF1, FUS, H4C15, H4C14, ZBTB4, POLR2A, TRAF7, CSRNP2, IER5, HSP90AB1, APPBP2,
NCOA3, TFRC, JUNB, TUBD1, RPS6KB1, PRDX1, RSRP1, ID2, CALM2, TOB1, KANSL2, RPS8, MAT2A, KRT8, EIF4A2, H4C12, SLC1A5, HEXIM1, BTG1, TUBA1B, VAMP1, SRSF5, CYCS, RPL3, FAM53C,
CDC25C, SLC3A2, RPS2, H4C11, TUBB4B, BCAS2, H1-10, EIF4G2, RPS3, MYLIP, HSP90AA1, C19orf48P, RHOB, DNAJC25-GNG10, DNAJC25, GADD45B, RPL13A, INTS6, CALM1, SRSF3, FAM43A, CITED2, ZNFX1, SIKE1, TRIM33,
ATP5F1B, SFPQ, SRSF6, MYL12A, TSC22D1, ZBTB37, CTNNB1, TUFT1, B2M, TATDN1, NDUFB9, DUSP1, IER5L, TMBIM6, OAZ1, RBMX, RPL28, H2AX, RPLP1, H4C3, DALRD3, DDIT4, NDUFAF3, GLS, POLG,
RPS20, CKS2, RPL12, LRSAM1, BRD2, FSCN1, EIF4A1, RARS1, DDX5, NBPF1, EEF1A1, RBM14-RBM4, RBM14, TRIM25, TPM3, SLC25A3, SLC38A2, RPS12, MCL1, SELENOW, NUFIP2, CSDE1, USP42, POMP, POLR3D,
TPI1, PLK2, NUCLEOLIN, GAPDH, PPIA, DDX3X, HNRNPC, PSMD8, HSPA1L, HSPA1A, LRPAP1, DNAJA1, APTX, EEF2, STIP1, PRR13, GNAI3, IFRD1, AMD1, TMSB4X, RPS27, RPL10A, LZTR1, SLIRP, ALKBH1,
POLR2J3, RPL13, ZFP36L1, MTHFD2, PLAG1, CHCHD7, EIF1, TUBA1C, GADD45A, GPHRB, TOB2, RMDN1, ATF4, H2AZ1, RPL22L1, KRT18, SESN2, MRPS18B, CALR, FTL, BTG2, RPL15, NKIRAS1, AFF1, ARL15,
SDC4, RPS26, GABPB1, ATAD2, RPL30, NAGK, MYNN, RNF34, DNAJB1, CFL1, TMSB10, CSKMT, C11orf98, PIK3R3, MYL6, CIRBP, SKA3, MRPL57, EIF5, ACTB, NABP1, PRRG2, NOSIP, TBC1D22A, NPM1,
POR, PKM, SPTAN1, RBM12, CPNE1, RNF19B, H1-4, EIF4A3, RPL36, PTPN1, RINT1, GOLGB1, ARIH1, CCT2, TTPAL, TGOLN2, OAT, TAF7, THAP7, ARL6IP1, NOTCH2NLA, TRA2A, CCND1, PSAP, H2BC11,
H2AC11, VPS52, RPS18, WSB1, G3BP1, ZNF721, PIGG, CCT7, BAIAP2, RBM25, IMPDH2, RNPS1, PNP, FTH1, SLC7A5, H3C13, HSPB1, ZWILCH, RPL4, UBE2S, PRADC1, FBXW2, RPL8, NGRN, EGLN3,
HSPA5, SAP18, NOL10, MTRFR, UGP2, UBB, TAF15, NASP, TOR1AIP2, ELF3, H1-2, SWI5, GOLGA2, VCL, ZNF622, CCNL1, H2BC12, H2AC12, RBM8A, RPL5, GLUL, RTL10, GNB1L, SF3B4, MAD2L1BP,
TMOD3, LEO1, POLR2C, PSME3, GPHRA, RPL32, TOP1, MYC, YWHAQ, ADSL, CEBPB, RPL31, DDIT3, DNAJC14, SNAI1, H4C5, PSMD6, RBM34, NUDT4, MARCHF6, PPM1D, RLF, THOC1, UBAP2, RPL36AL,
MGAT2, H2BC17, H2AC17, LEMD3, ING1, NANS, HEATR5A, SRA1, NUDT1, MRM2, PCF11, RABGEF1, FDXR, BAZ1A, H2AC19, H2AC18, GLG1, RPL7A, MED22, SOD1, C2orf42, NOTCH2NLC, LRCH4, FBXO24, AZIN1,
PTMA, HGH1, KCTD5, IMP3, CHMP1B, NOP58, PNRC2, RC3H1, EIF3L, ANKRD54, TOP3B, TRIAP1, WDR74, PMPCA, ENTR1, KHDC4, GOSR2, COX14, FYRD1, DPY30, JUN, SCFD1, RPS10-NUDT3, RPS10, NUDCD1,
BUB3, KNTC1, TMEM183A, RPS7, DGAT1, EIF2S2, DDX19B, AARS1, DBNL, HERPUD1, RPL27A, SNRNP70, RPL6, ZNF143, HMGB1, PPP4C, USP8, PABPC4, SKP1, RPL37A, NUP214, ZDHHC4, NOTCH2, ATP5PO, KRCC1,
MAP3K3, SEPHS2, YBX1, LRCH3, EHD1, PRPF38B, PITRM1, AHCTF1, NHERF1, RCC1, TNPO1, THOC3, TENT5C, WDR33, ZCWPW1, SIRT1, MEPCE, NTMT1, TMEM267, USP15, ATF3, CLDN4, RPL11, INTS2, LUC7L,
NOL11, ORC5, XPO5, POLH, SLC39A10, EIF1AX, DNM1L, KDM4A, PPP1R12A, PRPF4, CDC26, SDCBP, STK17A, RPS14, RC3H2, CDC5L, H3C10, GRPEL1, ZFAND5, RPS6, HNRNPA1, CBX5, UQCRQ, GDF9, NUP160,
MKNK2, USP1, TRIM28, RIDA, POP1, CLTC, TERF2IP, KARS1, DYNLL1, GTF2B, STMN1, ZDHHC7, ARFGEF2, LLPH, ATP1B1, PTCD3, POLR1A, SAR1A, RAB11A, TMEM170A, TPT1, SRSF1, PTDSS1, MTERF3, RPAP3,
ZNF408, ARHGAP1, NET1, COMMD1, FAM133B, RPL35, ARPC5L, DPY19L3, WBP2, P4HA1, RPS15, CDC42, RPS16, RPSA, CCDC61, PARK7, RPL37, FAM149B1, ECD, CREBZF, ZNF706, TMX1, PDCD6, H3C15, H3C14,
ERCC3, HLA-E, RNF168, PCNA, UQCC5, PNRC1, HEXIM2, H4C2, DRG1, H3C2, RAB21, TM7SF2, INTS13, FGFR1OP2, TKFC, DDB1, SQSTM1, RND3, CPT2, EMSY, DYNC1H1, TSPYL2, KITLG, FER, C8orf76,
KPNA2, FOS, BRK1, MYL12B, RPAP2, GLMN, C1orf74, MED17, COPG1, ZNF595, MESD, GRN, SETD3, CCNK, LSR, GLO1, ZBTB49, LYAR, HES1, TECR, RABIF, FAM91A1, MKNK1, TIMMDC1, RSL1D1,
SLC20A1, ATXN7L3B, UBE2Z, HNRNPA0, TNFSF9, HSPA8, ZNF148, SERTAD1, KIAA1191, ATP1A1, SNRNP48, NPRL3, H2BC21, H2AC20, ASH1L, APLP2, TFAM, XKR9, LACTB2, RPS27A, CLHC1, MFAP3, GLCCI1, FAM114A2, CHD2,
TARDBP, CCT4, USP39, NOLC1, SSB, FASTKD4, POLR3B, TEX14, RAD51C, RPS5, SLC30A6, NDRG1, TOMM6, ZBED8, ZNF425, ZNF398, MRPL10, LRRC46, RPS28, NDUFA7, PSPC1, NCSTN, COPA, GTF2A1, NOP2,
LRRC37A3, NR4A1, DNTTIP2, MAPK14, DENR, COQ9, CIAPIN1, CCDC137, VASP, SRRM1, S100A13, AMZ2, MRS2, CNBP, SLC15A4, H2AC21, ABCC5, KICS2, NDUFS3, KBTBD4, BFAR, PSMA4, ETFA, ATP5IF1, RPL17-C18orf32,
RPL17, ADCK5, PGK1, FBXO22, DRC9, CANX, LIN7C, BCL2L13, PDCD6IP, NDUFAF1, KCTD7, LMNA, STYXL1, ZNF23, LMAN2, MAN2C1, TIMM44, TAF12, SLC16A1, MANBAL, SPTSSA, HIF1AN, MYH9, NOB1, NEU1,
RBBP5, FRS2, ASF1B, SOCS1, TMEM14B, VMP1, PTRH2, RPL35A, IER3, ATP23, BICRAL, STRAP, INTS5, SPPL2A, CHURC1-FNTB, CHURC1, P3H1, RALBP1, TBCC, STXBP3, CCT8, NUP58, ZNF468, TRIM27, SRSF10,
HTRA2, GGCX, MOB4, ATP5MF-PTCD1, ATP5MF, RRN3, SEC61B, ALG2, UMPS, YIPF3, POLR1C, SUB1, RAB10, ZKSCAN1, KIF5B, ZNF627, RPL14, PMAIP1, PTPN11, COXFA4, DHX9, PRPF39, PTPN2, PHLDA2, RTN3,
TOMM5, TRIB1, TIMM23, MOCS3, DPM1, LRIG2, ACBD3, H4C16, CEBPA, NUP188, DOLK, CSE1L, XRN2, BRAP, ACAD10, BZW2, ANKMY2, TRIM37, PARPBP, NUP37, BAMBI, RBBP6, RACK1, DDX19A, SMARCC1,
OGDH, MRPL17, OGA, EIF2S1, ATP6V1D, RPL18A, MTF1, GPR107, LSM5, AVL9, TSNAXIP1, RANBP10, AARS2, S100A11, RPS6KB2, ZNF544, SLC38A10, RAB5B, FBXW11, RARS2, ORC3, DDX56, ZNG1E, BRMS1L, SETD5,
PPP1R8, PARG, USPL1, TAF3, SLBP, ACTR2, PDLIM7, SPICE1, UBE2D1, ANXA4, H1-0, ATP5MC3, P4HB, RABGGTB, PPP1R2, CDKN1A, TIPARP, UAP1, STARD7, RHBDD2, GSTK1, PSMD12, YWHAG, BSG, EIF3B,
BORCS5, ARF4, RIPK2, TNRC6B, CCS, CCDC87, NUDC, PFKFB3, PDRG1, GDF15, HMGB2, PRMT5, THADA, SGF29, SNRPD2, QPCTL, XPC, LSM3, MRPS10, RIPK1, TMEM138, CYB561A3, HACL1, BTD, UTP4,
DERPC, CHTF8, HSPH1, MPV17, SAFB, SAFB2, ANAPC1, NOL7, ZNF621, SLC7A6OS, PRMT7, MRPL20, SLX1B, SLX1A, BOLA2B, BOLA2, TAF13, UBE2L3, RPN1, SPHK2, RPL18, DCXR, EXOSC3, KLF10, PPP1R15A,
RPL23A, MRPL12, TRIP11, TMEM41A, TIMM17A, ENO1, DCAF8, PAK1IP1, C6orf52, NDUFC2-KCTD14, NDUFC2, RPS29, UBA2, OSR2, TRPM7, WDR1, PRPF40B, SEC62, FAM227B, DTWD1, CRKL, UBR4, ABHD16A, PPP3R1, PHTF1,
DLL4, USP36, NCAPG, SLC75A1, LDLR, PRRC2B, POLDIP3, RAD50, LDHA, RNF139, BCDIN3D, HNRNPLL, MRPL40, HIRA, ANKRD46, ARPC1A, ATP5F1E, C22orf39, GNL2, ZNF207, KCTD13, NDUFV3, SEC61G, DNAJC9, RPL41,
TAX1BP3, EMC6, PRPSAP1, COP1, PYGO2, LOC101928120, CCNG1, CUL7, MAPK8IP3, VIPAS39, AHSA1, WNK1, STMP1, ZCCHC17, SNRNP40, DPH5, VPS29, RAD9B, ID1, GOLPH3, YWHAE, AKIRIN2, GBF1, MATR3, ROMO1,
NFS1, ZAR1L, RIOX1, BRCA2, RTN4, ARF6, SNRPG, USO1, COX6A1, GANAB, SDHAF4, RIOK1, CAGE1, PRDX2, SELENOT, DIMT1, ABCF1, SMN2, SMN1, NDUFA12, TUT1, MRPS35, CHORDC1, RAB7A, MTCH2,
TMEM260, SNRPB, CEP85, TAF8, SRP72, RPL26, ZNF546, WDR53, FBXO45, MOB1A, ZSCAN32, ZNF174, CEP78, S100A1, CNIH4, TRAPPC3, PMS2, AIMP2, EIF5B, MAP2K7, RABEPK, ZNF451, UQCC2, H4C8, METRNL,
SEC22B, NCDN, KIAA0319L, ZNF623, VEGFA, PCIF1, ETV3, PRKAG1, SNRPD1, PANK1, NOPCHAP1, WASHC4, TUBGCP5, RPS24, GTF2H3, EIF2B1, TBC1D31, SCAMP2, RANBP2, CZIB, ICE2, PSMD4, CLK1, RPS23, ATP6AP1L,
PNN, SMIM12, ATF1, TCTA, RHOA, MICALL2, USP45, STT3B, RASA1, MED15, ALDOA, PIM2, ZCRB1, RPL38, PPHLN1, FCF1, AREL1, RWDD2B, DYNLT2, IVNS1ABP, ERMARD, YAE1, SLC5A3, MRPS6, YKT6,
BMS1, HSP90B1, GCH1, TIMELESS, H3-3A, KRT19, EIF3A, RPL7, RDH10, TSG101, ISY1-RAB43, ISY1, PFDN2, NIT1, CPSF6, MAPK1, ITFG2, WDR26, HAPSTR1, CLNS1A, WRAP53, TP53, HIF1A, GPATCH2L, RNF10

Factor: NELFE (negative elongation factor complex member E)
